SERP1 (Homo sapiens): relations recorded in MSigDB transcription factor motif sets

SERP1 has its expression controlled by AHR; FOXO4; MAZ; NF1; NFIL3; NRF1.